microRNA: gga-miR-6571-5p
Species: Gallus gallus
Database: miRDB v6.0
Method: targets predicted by MirTarget, scored from 50 to 100; a score above 80 is most likely real

Predicted targets, score 80 to 90 (130):
- ABCC5 (ATP binding cassette subfamily C member 5)
- ACSS2 (acyl-CoA synthetase short chain family member 2)
- ADAM23 (ADAM metallopeptidase domain 23)
- AKAP1 (A-kinase anchoring protein 1)
- ALKBH5 (alkB, alkylation repair homolog 5 (E. coli))
- ANXA1 (annexin A1)
- ARL5A (ADP ribosylation factor like GTPase 5A)
- ARNTL2 (aryl hydrocarbon receptor nuclear translocator-like 2)
- ATRX (ATRX, chromatin remodeler)
- AUTS2 (activator of transcription and developmental regulator AUTS2)
- BCAR3 (BCAR3 adaptor protein, NSP family member)
- BIN1 (bridging integrator 1)
- BLCAP (bladder cancer associated protein)
- BNIP3L (BCL2 interacting protein 3 like)
- C21orf91 (C21orf91 homolog)
- C5orf24 (C5orf24 homolog)
- CBFA2T3 (CBFA2/RUNX1 translocation partner 3)
- CCDC173 (coiled-coil domain containing 173)
- CCDC47 (coiled-coil domain containing 47)
- CCNY (cyclin Y)
- CDC20 (cell division cycle 20)
- CDH2 (cadherin 2)
- CERT1 (ceramide transporter 1)
- COPS2 (COP9 signalosome subunit 2)
- CSRNP1 (cysteine and serine rich nuclear protein 1)
- CXCL14 (C-X-C motif chemokine ligand 14)
- CYLD (CYLD lysine 63 deubiquitinase)
- DAZAP1 (DAZ associated protein 1)
- DCP1A (decapping mRNA 1A)
- DERL1 (derlin 1)
- DHCR24 (24-dehydrocholesterol reductase)
- DIAPH3 (diaphanous related formin 3)
- DIS3L2 (DIS3 like 3'-5' exoribonuclease 2)
- DPYSL3 (dihydropyrimidinase like 3)
- EIF5A2 (eukaryotic translation initiation factor 5A2)
- ERICH5 (glutamate rich 5)
- ESYT2 (extended synaptotagmin 2)
- FAM120C (family with sequence similarity 120C)
- FAM84B (family with sequence similarity 84 member B)
- FBXO11 (F-box protein 11)
- FBXW2 (F-box and WD repeat domain containing 2)
- FEZF2 (FEZ family zinc finger 2)
- GALNT9 (polypeptide N-acetylgalactosaminyltransferase 9)
- GLIS3 (GLIS family zinc finger 3)
- GYG2 (glycogenin 2)
- GZMK (granzyme K)
- HACD1 (3-hydroxyacyl-CoA dehydratase 1)
- HCCS (holocytochrome c synthase)
- IGSF3 (immunoglobulin superfamily member 3)
- IPO5 (importin 5)
- JUP (junction plakoglobin)
- KDM4B (lysine demethylase 4B)
- KDM7A (lysine demethylase 7A)
- KMT5A (lysine methyltransferase 5A)
- KRAS (KRAS proto-oncogene, GTPase)
- LAMP1 (lysosomal associated membrane protein 1)
- LGR5 (leucine rich repeat containing G protein-coupled receptor 5)
- LIMA1 (LIM domain and actin binding 1)
- LIN52 (lin-52 DREAM MuvB core complex component)
- LRATD1 (LRAT domain containing 1)
- LUC7L3 (LUC7 like 3 pre-mRNA splicing factor)
- MAGI1 (membrane associated guanylate kinase, WW and PDZ domain containing 1)
- MCCC2L (methylcrotonoyl-Coenzyme A carboxylase 2-like)
- MCU (mitochondrial calcium uniporter)
- MDM2 (MDM2 proto-oncogene)
- MECOM (MDS1 and EVI1 complex locus)
- MEX3D (mex-3 RNA binding family member D)
- MFSD1 (major facilitator superfamily domain containing 1)
- MFSD14A (major facilitator superfamily domain containing 14A)
- MIDEAS (mitotic deacetylase associated SANT domain protein)
- MTDH (metadherin)
- MYH10 (myosin, heavy chain 10, non-muscle)
- N4BP2L1 (NEDD4 binding protein 2 like 1)
- NABP1 (nucleic acid binding protein 1)
- NRXN1 (neurexin 1)
- NTRK3 (neurotrophic receptor tyrosine kinase 3)
- OAZ1 (ornithine decarboxylase antizyme 1)
- PAN3 (poly(A) specific ribonuclease subunit PAN3)
- PANX1 (pannexin 1)
- PASD1 (PAS domain containing 1)
- PBX3 (PBX homeobox 3)
- PCDH7 (protocadherin 7)
- PCNX1 (pecanex 1)
- PDPN (podoplanin)
- PDS5B (PDS5 cohesin associated factor B)
- PDZD8 (PDZ domain containing 8)
- PELI2 (pellino E3 ubiquitin protein ligase family member 2)
- PER2 (period circadian clock 2)
- PHTF2 (putative homeodomain transcription factor 2)
- PISD (phosphatidylserine decarboxylase)
- PLPPR4 (phospholipid phosphatase related 4)
- PRLHL (prolactin releasing hormone like)
- PRMT1 (protein arginine methyltransferase 1)
- PTPN13 (protein tyrosine phosphatase, non-receptor type 13)
- PTPN21 (protein tyrosine phosphatase non-receptor type 21)
- RAP1A (RAP1A, member of RAS oncogene family)
- RELL1 (RELT like 1)
- RETREG1 (reticulophagy regulator 1)
- RNF2 (ring finger protein 2)
- RPS24 (ribosomal protein S24)
- RRP1B (ribosomal RNA processing 1B)
- RYR3 (ryanodine receptor 3)
- SAV1 (salvador family WW domain containing protein 1)
- SCUBE1 (signal peptide, CUB domain and EGF like domain containing 1)
- SHMT1 (serine hydroxymethyltransferase 1)
- SIX5 (SIX homeobox 5)
- SLC30A4 (solute carrier family 30 member 4)
- SLC6A20 (solute carrier family 6 member 20)
- SMURF1 (SMAD specific E3 ubiquitin protein ligase 1)
- SOS2 (SOS Ras/Rho guanine nucleotide exchange factor 2)
- SRPK2 (SRSF protein kinase 2)
- STC1 (stanniocalcin 1)
- SULT (sulfotransferase)
- SUZ12 (SUZ12 polycomb repressive complex 2 subunit)
- TBC1D15 (TBC1 domain family member 15)
- TCHP (trichoplein keratin filament binding)
- TERF2IP (TERF2 interacting protein)
- TIGAR (TP53 induced glycolysis regulatory phosphatase)
- TMEM170B (transmembrane protein 170B)
- TNFAIP1 (TNF alpha induced protein 1)
- TPD52L2 (tumor protein D52 like 2)
- TRIM36 (tripartite motif containing 36)
- TXNRD2 (thioredoxin reductase 2)
- UBE2T (ubiquitin conjugating enzyme E2 T)
- VDAC1 (voltage dependent anion channel 1)
- VSTM2A (V-set and transmembrane domain containing 2A)
- YOD1 (YOD1 deubiquitinase)
- YTHDF1 (YTH N6-methyladenosine RNA binding protein 1)
- ZCCHC2 (zinc finger CCHC-type containing 2)
- ZFHX4 (zinc finger homeobox 4)

Predicted targets, score 90 to 100 (68):
- ACTL6A (actin like 6A)
- AGFG1 (ArfGAP with FG repeats 1)
- ANLN (anillin actin binding protein)
- AP3M1 (adaptor related protein complex 3 mu 1 subunit)
- ARFIP1 (ADP ribosylation factor interacting protein 1)
- ARL4A (ADP ribosylation factor like GTPase 4A)
- CBLB (Cbl proto-oncogene B)
- CCSER1 (coiled-coil serine rich protein 1)
- CMTM3 (CKLF like MARVEL transmembrane domain containing 3)
- CNOT6 (CCR4-NOT transcription complex subunit 6)
- CTSC (cathepsin C)
- CUX1 (cut like homeobox 1)
- CYB5A (cytochrome b5 type A)
- CYP1B1 (cytochrome P450 family 1 subfamily B member 1)
- DLG1 (discs large MAGUK scaffold protein 1)
- DMD (dystrophin)
- ELOVL6 (ELOVL fatty acid elongase 6)
- EMILIN2 (elastin microfibril interfacer 2)
- FBXO28 (F-box protein 28)
- FBXW11 (F-box and WD repeat domain containing 11)
- FIGN (fidgetin, microtubule severing factor)
- FLRT2 (fibronectin leucine rich transmembrane protein 2)
- GABRA1 (gamma-aminobutyric acid type A receptor alpha1 subunit)
- HID1 (HID1 domain containing)
- HIPK3 (homeodomain interacting protein kinase 3)
- HNRNPA2B1 (heterogeneous nuclear ribonucleoprotein A2/B1)
- ITGB1 (integrin subunit beta 1)
- JAZF1 (JAZF zinc finger 1)
- KCNB2 (potassium voltage-gated channel subfamily B member 2)
- LRRTM1 (leucine rich repeat transmembrane neuronal 1)
- MFF (mitochondrial fission factor)
- MICU2 (mitochondrial calcium uptake 2)
- MRPS36 (mitochondrial ribosomal protein S36)
- NPAS2 (neuronal PAS domain protein 2)
- NPTN (neuroplastin)
- NUFIP2 (NUFIP2, FMR1 interacting protein 2)
- ONECUT2 (one cut homeobox 2)
- PCDH9 (protocadherin 9)
- PLCH1 (phospholipase C eta 1)
- PODXL (podocalyxin like)
- RAB39A (RAB39A, member RAS oncogene family)
- RAP2A (RAP2A, member of RAS oncogene family)
- RBMS3 (RNA binding motif single stranded interacting protein 3)
- RBPJ (recombination signal binding protein for immunoglobulin kappa J region)
- REST (RE1 silencing transcription factor)
- SESN3 (sestrin 3)
- SFR1 (SWI5 dependent homologous recombination repair protein 1)
- SLC17A5 (solute carrier family 17 member 5)
- SLC38A2 (solute carrier family 38 member 2)
- SMURF2 (SMAD specific E3 ubiquitin protein ligase 2)
- SPOPL (speckle type BTB/POZ protein like)
- STAG2 (stromal antigen 2)
- STIM2 (stromal interaction molecule 2)
- STK24 (serine/threonine kinase 24)
- STRN (striatin)
- TCEA1 (transcription elongation factor A1)
- TFAP2B (transcription factor AP-2 beta)
- TMEM182 (transmembrane protein 182)
- TMEM38B (transmembrane protein 38B)
- TNKS2 (tankyrase 2)
- TNPO1 (transportin 1)
- TRABD2B (TraB domain containing 2B)
- UBR3 (ubiquitin protein ligase E3 component n-recognin 3 (putative))
- USP14 (ubiquitin specific peptidase 14)
- UXS1 (UDP-glucuronate decarboxylase 1)
- WWTR1 (WW domain containing transcription regulator 1)
- YIPF5 (Yip1 domain family member 5)
- ZSWIM6 (zinc finger SWIM-type containing 6)

Transcript models since retired from RefSeq, score 80 or more (100):
XM_004940510, XM_004940502, XM_015277891, XM_015296316, XM_015278755, XM_015280830, XM_015295632, XM_015281331, XM_015287300, XM_015295638, XM_015276503, XM_015284942, XM_015278667, XM_015289873, XM_015276500, XM_004947756, XM_015283378, XM_015278750, XM_015285285, XM_015276923, XM_015293595, XM_015284938, XM_004940505, XM_003642718, XM_015286425,
XM_015286426, XM_015280829, XM_003642717, XM_015287298, XM_015294376, XM_015278744, XM_015286430, XM_015278762, XM_015300792, XM_416948, XM_015301620, XM_015295634, XM_015280831, XM_015274308, XM_015289428, XM_015287292, XM_015281260, XM_015277684, XM_015288982, XM_003641316, XM_015287296, XM_015284939, XM_015276502, XM_015285284, XM_015277612,
XM_015280269, XM_015276328, XM_015282663, XM_015286432, XM_015277890, XM_015288213, XM_015286424, XM_015276501, XM_015278741, XM_416181, XM_015287293, XM_015280807, XM_001234280, XM_015277887, XM_015287301, XM_015284730, XM_015287299, XM_015284940, XM_015280438, XM_015284937, XM_015286429, XM_015301618, XM_003642478, XM_015276330, XM_015276499,
XM_004940506, XM_015277901, XM_419230, XM_015284941, XM_015295127, XM_015295639, XM_015286428, XM_015295126, XM_015298706, XM_015287295, XM_015280834, XM_015280833, XM_015284671, XM_004940501, XM_015278020, XM_015278017, XM_004944560, XM_015287297, XM_015276326, XM_004940500, XM_004939917, XM_015289427, XM_015281327, XM_015286431, XM_015287294
